# COP9 signalosome assembly

Organism: Dictyostelium discoideum
Source: Gene Ontology annotations
Aspect: biological process
Evidence codes: IEA electronic annotation

The aggregation, arrangement and bonding together of a set of components to form a COP9 signalosome.

Genes annotated directly (1):
- CSN8 (COP9 signalosome complex subunit 8): involved in, IEA

Identifier: GO:0010387
Parent terms: is a protein-containing complex assembly
